floor plate formation (GO:0021508)
Danio rerio, FishEnrichr library GO Biological Process GeneRIF Predicted zscore

Set type: genes predicted for the term from their co-expression with genes already linked to it

Genes (104):
abcc6a acvr1l ajuba akap12b alcamb amotl2a apela arf1 bmp2b bmp3 cad ccnd1 cdc25b cdt1 cers2b chd7 col9a1b crabp2a ctcf cyp26a1 ddx39ab dkc1 dld dvl2 egf
eif4ebp3l elavl1a entpd5a esco2 etv4 etv5b ezh2 fbl fgf3 fgfr1a foxa3 foxh1 foxi1 fzd7a fzd8a gbx1 gpc4 gsc gspt1l has2 hcfc1a hdac1 her1 her7 hes6
id1 igf2bp1 igfbp3 ihhb lama1 lft1 metap2b mych ncaph net1 nolc1 nucleolin pard6gb pcna pip5k1aa plrg1 pou5f3 prpf8 rac1a racgap1 rad21a rarab rasl11b ror2 ruvbl2
sae1 sall4 sema3d shha shhb slc16a1b slc43a1a smarca4a smarcc1a smo snai1a snu13b sox11b sox19a sp5l sparc ssrp1a stm tbxta tdgf1 tp53 ttk vox vrtn wee1
wnt11 wnt5b yap1 ybx1
